Zfp942 (zinc finger protein 942)
Mus musculus, DoRothEA, low-confidence levels D and E

Confidence scale: A (highest, curated) to E (lowest, predicted from motifs or co-expression)

Confidence E, positive mode of regulation (220):
2510002D24Rik, 4933405L10Rik, 4933427D14Rik, Aamdc, Acbd4, Add1, Aip, Akt3, Alkbh1, Ampd3, Amz2, Anapc16, Anks3, Apbb1, Arhgap10, Arhgef17, Arhgef25, Arl3, Arl6ip4, Bivm, Brd3os, Cacnb1, Caml, Cbx7, Ccnb1ip1,
Cdadc1, Cdipt, Cdk9, Cdkn1b, Cep68, Cers5, Cfap36, Cln5, Clpb, Commd6, Copg1, Cramp1, Crtap, Crtc3, Cry2, Cryzl1, Csnk1e, Ctsb, Ctsf, Czib, Dcp1b, Dhcr7, Dipk1b, Dnajc18, Dph7,
Dtx3, Efemp2, Efhd1, Eid2b, Eif3f, Eif3g, Eif3h, Eif3l, Eif4enif1, Emd, Enkd1, Eno2, Epc1, Ercc5, Evc2, Ezh1, Fbxo31, Fbxw4, Fcgr2b, Fcgr3, Fkbp8, Flt3l, Fmc1, Fxyd1, Gon4l,
Gprasp1, Grik5, Gtf2ird2, H2aj, H2az2, Habp4, Hand2, Helq, Hid1, Hrc, Il11ra1, Il11ra2, Ilkap, Ing1, Inpp5a, Iscu, Kank2, Kat8, Klhdc1, Lama5, Lamb2, Lgi4, Lims2, Lrch1, Lrch2,
Maf1, Magi2, Maml1, Map3k3, Map7d3, Mast2, Mecp2, Mill1, Mill2, Mob2, Mrps21, Mutyh, Naca, Nacad, Negr1, Nek9, Nenf, Nfatc4, Ngdn, Npr2, Nr2f2, Nt5c3b, Numbl, P4hb, Parl,
Parp6, Pcbp4, Pcnp, Pde1a, Pfdn5, Phf1, Phf2, Piwil4, Pkd2, Plcg1, Pou6f1, Ppif, Ppp1r3f, Prkra, Prpf3, Prrt1, Rab11fip3, Radil, Rbm47, Rgs11, Rnf180, Rnf5, Rpl14, Rpl19, Rpl22,
Rpl29, Rpl37, Rpl4, Rps25, Rps27rt, Rragb, Rras, Sarnp, Scamp2, Scmh1, Sgf29, Slc25a38, Snrpn, Sobp, Sorbs3, Spata6, Spry2, Ssbp2, St6galnac6, Stmn4, Taf3, Tars3, Tcea2, Tceal1, Terf2ip,
Thap7, Thoc1, Thyn1, Timm9, Tmem240, Tmem50b, Tmem8b, Tmod2, Tnfsf12, Tns2, Tomm7, Trpc1, Trpv4, Tsc22d1, Tspyl2, Ttf1, Tubg2, Tulp3, Uimc1, Usp13, Uvrag, Vamp2, Vdac1, Vps72, Wnt6,
Xpa, Zbtb4, Zc3h10, Zcwpw1, Zfand1, Zfp2, Zfp251, Zfp28, Zfp358, Zfp438, Zfp637, Zfp647, Zfp7, Zfp763, Zfp9, Zkscan14, Zkscan17, Zrsr2-ps1, Zscan18, Zscan21
